# SF3B4

Organism: Homo sapiens
Source: Harmonizome dataset Pathway Commons Protein-Protein Interactions
Set type: interacting protein
Association: protein-protein associations from low-throughput or high-throughput protein-protein interaction data
Measurement: association by data aggregation

splicing factor 3b, subunit 4, 49kDa. This gene encodes one of four subunits of the splicing factor 3B. The protein encoded by this gene cross-links to a region in the pre-mRNA immediately upstream of the branchpoint sequence in pre-mRNA in the prespliceosomal complex A. It also may be involved in the assembly of the B, C and E spliceosomal complexes. In addition to RNA-binding activity, this protein interacts directly and highly specifically with subunit 2 of the splicing factor 3B. This protein contains two N-terminal RNA-recognition motifs (RRMs), consistent with the observation that it binds directly to pre-mRNA. [provided by RefSeq, Jul 2008] (NCBI Entrez Gene Database, 10262)

Genes (1347):
RANGAP1, RPL27A, MRPL12, ULK3, EXOC2, PRDX3, TTBK2, EFTUD2, IGF2BP3, GOLGB1, PARVA, EPRS1, PAXIP1, BABAM1, UBE2N, MDN1, SRSF10, HDAC1, SNRNP40, DDX1, ARFGEF2, SYMPK, ARHGEF1, SRSF5, KRT78,
PSMC1, AP1B1, NR2C2, MRPS9, EXOC4, ARCN1, RFC3, AP2B1, FAU, MAD1L1, PRKAA2, EIF2S1, GM2A, PYGL, CSDE1, ZC3HAV1, ANXA7, PSMC4, ILF2, PFKP, YTHDF1, TBL1XR1, CDK12, HNRNPL, DDX5,
THOC1, PCBP2, NOLC1, TAF12, EXOSC4, TARDBP, RPS5, TLN1, CAMK1D, MOGS, BRIX1, SEPTIN7, USP10, CRYBG1, PHGDH, LSM14A, MYBBP1A, ABCF3, CPSF4, ME2, CD2BP2, SUB1, ARAP1, GTPBP4, FASTKD2,
ACTN4, KRT19, RPL17, AKAP8, SHMT2, MICU1, YBX3, EXOSC5, NUCLEOLIN, RPL8, PRKCI, HLTF, CAND1, KPNB1, EIF3K, THOC2, RPL38, WHR1, TMEM214, PARP4, AURKA, CHCHD1, EXOSC6, TECR, CCT8,
KPNA1, SRP14, SMNDC1, UBE2I, LARS1, LIMS1, USP39, TRIP12, TSR2, TFG, PFN2, MGME1, EEF1D, CNOT1, KDM1A, RPL5, RNF2, HMGB3, RPSA, STOM, NARS2, ATAD3A, HADHA, KCTD12, NCOR2,
SRSF11, GATAD2B, HSPA4L, MYH9, RPS6KA6, CUL1, XPO6, POP1, CDC73, UBC, DBR1, ETF1, DDR1, PABPN1, PPP2R1B, GOLGA2, TUBB3, KRT35, CAVIN3, KIF27, H1-10, RALY, SEC24C, CAPZB, RAD18,
TUBA1B, LDHA, DARS1, PCF11, U2AF1, LANCL1, HSD17B10, RBM26, PLOD1, HNRNPM, RAE1, GCN1, ACAT1, NOP2, AHSA1, MAP1B, ARF5, RPL28, UFL1, HNF4A, UTRN, HSPA1L, NIP7, CPNE3, MRPS2,
SEC23A, PTRH2, HEBP1, PDHB, COPS6, LRWD1, HSPD1, ZCCHC8, TAOK1, SPTAN1, DAP3, CKB, CHD3, U2AF2, PAK1, PSMD11, MYO15B, NOP53, SMC3, SUMO3, GFAP, RUVBL1, TNK2, SUZ12, DYNC1H1,
GAPDH, CSTF3, TTN, RPL27, MED1, VPS33B, FBL, TUBA4A, FMR1, TP53BP1, PIM1, RPL31, TUBGCP3, PEBP1, GATAD2A, MCM4, ASAH1, STK3, SMARCA4, SYNCRIP, LRRC40, EIF3I, RBBP5, TBC1D2B, CWC15,
CDC5L, ACTA2, TPR, DDX39A, MRPS28, KTN1, ACACA, GTF3C1, CHD1L, SNRPD1, SEC23B, HSP90AA2P, UBA52, RFC2, ANK2, NPM1, PCBP1, CAT, ANXA2, APBB1, FUBP1, PDCD6, MLH1, NUP153, NCOR1,
INTS3, GYS1, SRP9, MBD3, HSPA5, NOP56, POLR2I, OXSR1, HNRNPK, PRPF6, ABCF1, KRT16, PWP1, KRT6A, HSPA7, STBD1, DDX19A, MAP2K7, SF3A3, VCP, PSMD13, SETX, NUSAP1, PRRC2C, EXOSC10,
ACTB, SNRPE, EIF3M, UBE2Q1, RBM17, PSMA2, ELAVL1, MRPS16, PRPF3, ETV6, PSMD12, RBM27, TSLIG3A, PDCD11, SF3B2, LUC7L, IPO9, NXF1, SMARCC1, HNRNPAB, RCN2, PSPC1, COLGALT1, ACIN1, RBBP4,
RPL7, ATP5F1B, KIF4A, DYNC1I2, GRSF1, DUT, FAR1, RPS11, AFG2B, S100A10, DSG4, FIP1L1, RFC4, IFI16, GTF3C3, GSDME, ZCCHC3, PRKACA, CDC16, EIF3E, NR2F6, DDX17, HNRNPR, P3H1, SEH1L,
DHX16, SPTBN1, CKAP4, CALCOCO2, EEF1A2, KRT85, YWHAZ, CLTCL1, SRRM1, HSPB1, NUDCD1, PSMA6, RTCA, CCDC137, RECQL, TRMT112, NUMA1, MAPK9, UPF1, NUP155, RBM14, RAN, CAD, PRPF38B, MVP,
NOP16, KPNA2, RRP1B, RANBP6, SPR, STRAP, TMED2, PSMB4, YWHAG, SLTM, COPE, GPC6, FGFBP1, EMG1, LSM2, ALB, DIAPH1, LIG3, COL17A1, NSUN5, RO60, RPS3, HDAC2, USP7, HNRNPH1,
SRRM2, SLC25A3, HNRNPF, SRSF3, H2BC13, TRIP13, DKC1, PRMT1, MAP2K3, RRP1, CTSA, DDX27, KRT13, RPN2, SRSF6, DDX39B, CDC23, SFPQ, NELFE, EIF3L, ACTR2, AGRN, RBM45, NCAPD3, ZFP91,
PRPF40A, DHX8, HSP90B1, ROCK2, GUCY2F, SRPK1, DDX23, LARP4B, PRPF19, LDLRAP1, LARP1, BTAF1, SF1, HACD3, SMN2, PRKDC, RIOK1, UBL4A, C19orf53, CPSF2, FLII, SSBP1, CCT4, MAP4, IDS,
MRE11, SNRNP70, POLR2C, DDX21, KRT80, NIPSNAP2, TMPO, TRMT6, BMPR1A, EIF4G1, HIP1R, NOA1, TSG101, MAP2K2, ITGB4, HNRNPA0, MDH2, DNAJC13, SHOC2, SMARCE1, RIDA, DOCK2, SERBP1, RPL13A, GSK3A,
SF3A2, MRPS34, IARS1, RUVBL2, POLR2A, INTS1, PBRM1, VSIG8, AGO1, EIF3H, PNN, C1QBP, UBA5, UPF2, SYK, TCERG1, CHD8, ATP5F1C, KRT82, PFN1, RPS2, KRT14, API5, GTF3C4, AURKB,
STK10, BZW1, DDOST, PKM, RPL11, PPIG, PES1, PSMD3, MLKL, NOC3L, BAG3, ABL1, HEXIM1, HSPA6, RRP15, SMARCD1, PRDX6, SUGT1, DYNC1LI2, ACOT9, KIF11, FLNA, HNRNPA2B1, EIF3D, DPF2,
PDXK, KRT17, EIF3C, PARP1, RCOR1, KRT7, EIF3B, CCT3, RPL19, KRT3, KIFBP, TNK1, DOK7, XRCC6, POLR2H, HNRNPH3, HSPE1, PDIA6, XRCC5, ARHGEF2, AGO2, CCAR1, NFKB1, SRSF1, DIAPH3,
ATG7, ANLN, EXOC1, RRS1, ADNP, CCT2, NCAPH, TTK, AQR, ATP5F1D, HNRNPUL1, TOX4, INTS13, CHTOP, LGALS3BP, RAD21, RPL18A, TIAL1, SNRPG, PRDX2, SLC25A5, RPL10, LSM7, YWHAE, GPI,
YTHDC2, SF3B1, MTREX, NUDT1, SNRNP27, RPS7, RPL6, KMT2D, CIRBP, NCBP1, COL8A1, RPS27, RRBP1, MCM3, LSG1, VRK1, RPL13, ILF3, SLIRP, CDK1, GRB2, AHNAK, PRDX1, GRWD1, NBN,
AIFM1, GAS7, KRT4, U2SURP, RPTN, PRKRA, HNRNPA3, ATR, FTSJ3, KRT18, SMC2, PCMT1, GAR1, PACS1, AIMP1, ABCD3, AAK1, CDC42, FAM120A, RRP12, RPS6KA1, ARID1A, SRP68, RPLP1, NCK1,
HSPA9, CTTN, PDCD6IP, RBMX, SRP54, PSMA7, KRT33B, FLNB, IMP3, ANP32A, ACTL6A, RSL1D1, RPS3A, BCL7C, LAMB2, DDX54, ACOT8, MRPL11, ACAA2, SLC1A3, EIF3G, RBM4B, GSK3B, KRT2, TP53,
PPP1CC, POLR2D, EIF3A, CCNT1, KLB, UBE2M, RPS23, RPL24, TAF9, SNRPA, ENO1, MTDH, TERF2, NUP210, KRR1, TUBGCP2, PSMD2, ATG16L1, MARS1, IKBKE, TGM3, RPL18, CPSF6, NOM1, DMAP1,
RPL7A, STAU1, PPP1R10, HSP90AB1, PAK4, ENAH, NOP14, HMGB1, TSR1, TUT4, KRT10, DOK1, SSR4, PKN1, HTATSF1, MAPK8, RPS12, HADHB, RPL35, SNRPD2, KHDRBS1, CDKN2AIP, GTPBP10, CNBP, EEF1B2,
WBP2, PSMD1, RPS15, ATP5PO, PRPH, FLG2, DNAJA1, PKP3, RTCB, MIF, CSE1L, ECPAS, DDX24, PRKAA1, MAPK14, ATG4B, CPSF3, MCCC2, TRAP1, SMARCA5, PYCR3, PLOD3, NONO, PELP1, HPSE,
ATXN2L, POLR1G, LAD1, SMC1A, RPS25, HNRNPD, PKP1, TRIM25, NAT10, HSPA1B, TRIM29, PSMC3, RPL14, DDX19B, HNRNPU, BZW2, NIBAN2, SON, NELFCD, DDX20, ZC3H11A, DDB1, BRD8, SLC3A2, UTP14A,
SNRPN, POGZ, RPS19, C11orf58, FRK, RPL30, RPS9, NRG1, MOV10, POLG, ZNF326, GPRC5A, VASP, SURF4, PSMC5, FEN1, NFIC, VDAC3, EPB41L1, IPO7, SNU13, SOX15, SND1, IPO5, STK33,
WDR5, KRT73, TGM1, PUM2, PARVB, RPS24, EIF4A1, DLAT, CHD4, RPL36, CTPS1, HSP90AA1, DEPDC7, H4C6, RPL36A, GEMIN4, DHX15, EHD4, CTNND1, MAP3K11, EBNA1BP2, KRT1, TUBB, TRUB1, COPG1,
PNPLA6, AP3B1, SERPINB3, USP48, NDC80, NSUN2, NUFIP2, ISG15, DSG1, ATRX, RBM28, POLDIP3, GABARAP, CDK3, FANCI, BUB1B, WIZ, POLR1A, PRKAB1, GARS1, CHERP, SRP19, COPB2, SUPV3L1, DNM1L,
CHD7, RPS4X, KRT6C, BLM, RCBTB1, CAMKK2, ZFR, PRPF4, ESF1, PRKCD, RBM34, UBE4B, TFB2M, RPL26, PPIA, PRKCA, COPA, NUAK1, SQSTM1, ANKFY1, SNUPN, DCTN1, RPL15, TRIM45, CANX,
EIF2AK2, LUC7L2, DOCK1, TUBG1, MRPS27, RBM10, KRT9, POLR2B, CKAP5, RPS6KA4, CCDC97, KRT6B, ARG1, YY1, SRSF4, NSF, RING1, ATP5F1A, TNRC6B, MRPS18B, EWSR1, IRGQ, ANAPC1, C18orf32, DDB2,
CHEK1, POLR1C, GULP1, PKN2, DST, NQO2, WDR83, CELF1, GTF3C2, RBM4, GAK, KRT15, NACC1, MYL6, TUBA1C, PTBP1, HSPA8, GNL3, HMGB2, GABARAPL2, RPLP0, TCAF1, BCL2L2-PABPN1, MRM1, BAZ1A,
YWHAQ, GTF2I, MRPL40, PIK3R4, COPS5, H1-2, CDK2AP1, RARS2, P4HB, RPS28, H1-5, MELK, RPL21, MED4, MRPS31, MARCKS, THRAP3, EXOC3, S100A8, LIN7A, UNC45A, SART1, TRMT61A, DSP, PAICS,
HSPA12A, RIF1, PUS1, PDIA4, PDIA3, PABPC1, HNRNPH2, TAF1, LLPH, DDX46, AZGP1, SNRPA1, SRP72, RPL34, RFC5, DCTN2, RPS6KB2, NUDC, KRT5, MARK2, PAXBP1, KIF21A, DDX50, RPS6, ACAA1,
MPG, SNRPF, HNRNPUL2, RPL10L, ZC3H4, MATR3, S100A9, LRRC15, TBL2, EEF1A1, SCYL2, RAB11FIP5, LIMA1, PPP3CB, CCDC86, CHLSN, SEPTIN9, FXR1, WBP4, RPS10, RBM3, PURA, MARK3, ANXA1, G3BP2,
RPL3, CARM1, PRPF8, H2BC21, ASPH, CCT7, SRPK3, SMARCC2, PLK1, SPATS2L, MPLKIP, RPL22, KRT31, RPL12, RACGAP1, LIN7C, H1-3, CSTA, COPG2, TFAM, NIPSNAP1, MRPS18C, COPS3, ATP5PD, SF3B5,
ACOX1, DDRGK1, ZNF638, SERPINB12, NAP1L1, PSMA4, RTRAF, HELLS, DNM2, DDX56, VIM, DDX18, TBK1, CCT5, RPS14, EZR, INTS12, MSH6, NUP88, HRNR, SGPL1, TMEM160, ATP2A2, RPS20, TFIP11,
RBM19, DSC1, OLA1, LRPPRC, CCT6A, COPB1, RPS6KA3, STIP1, DDX41, SRSF2, RPS8, EEF1E1, RACK1, SRPRB, NOP9, VAPA, SUMO1, TUBB4B, GPATCH11, TAF15, TRIM28, TUFM, DDX3X, AFG2A, PHF5A,
TSLIG3B, EXOC7, GCFC2, NUDT21, XRN2, EIF3F, TCP1, SNRPB, EIF4A3, MPP2, PICALM, PAIP2, POLD1, BCLAF1, ACLY, SIK2, CPSF7, DIDO1, NUF2, SDHA, PPP1CA, TBKBP1, ITSN1, NOP10, TNPO1,
MET, MAGED2, MORF4L2, CAPG, PLEC, EIF5B, CALR, WDR62, LDHB, POLE, GSPT1, DLST, RPS16, ZC3H15, KRT8, ARF4, HNRNPDL, PSMB1, EHHADH, RBMXL2, CUL3, STAG1, WDR33, WAPL, HNRNPA1,
FUBP3, PTCD3, QARS, MTA2, PFKM, NELFB, AIMP2, ENO2, PDLIM7, CLTC, ATG3, PRKAG1, SMARCAD1, LRRC59, G3BP1, KARS1, CTNNA1, MRPS14, ATP6V1G2, MARK4, NEK9, SIK3, RPL37A, FERMT1, EEF2,
SNRPB2, RANBP2, THBS1, SNRPC, RBM39, APOB, RFC1, ATP5PB, DDX6, IMPDH2, MTFMT, NAA38, TMED10, TUBB1, HIRA, ORC2, KYAT3, METTL13, TNIK, MSH2, PRDX4, RPL23, FASN, LMNA, RBM15,
AKAP1, MRPS7, CCNB1, HBS1L, SERPINH1, KRT76, EIF2S2, EIF4B, STK4, PSMD4, NUP37, MARK1, DPY30, RPL26L1, RAD50, CAPZA1, TRA2A, PPL, H1-1, CDK9, SF3A1, IGF2BP2, GANAB, TTC33, MORF4L1,
MRPS23, WDR77, KEAP1, SMCHD1, PTBP3, TJP1, TRIM21, RBM42, EHD1, RPL35A, FYN, RPS15A, NIPBL, ITCH, PTK2B, DHX36, TIA1, LARP4, CRTAP, HYOU1, PDPK1, RPN1, NEDD4, GEMIN5, AGL,
ALDH3A2, BYSL, AAMP, EPPK1, CSK, WDR18, FTO, CSNK2A1, TUBA3E, TMC1, DGAT2L7P, POLR2E, CAPRIN1, PRKAG2, H2AC4, EEFSEC, DNAJC8, RPLP2, DYNLL1, GSTP1, PPP2R1A, PRKAB2, EPS8L2, RPL4, PHB2,
NBR1, EGFR, PSMC2, UCHL5, SF3B3, ILK, APBB1IP, TWF1, EEA1, UTP3, UNC80, CAMK2D, DHX30, SRSF7, CDSN, EIF4H, RPL32, DCD, SMARCB1, FYTTD1, TXN, RPS18, SHROOM3, HDAC6, MRPL9,
XPO1, FER, CSTF1, CLP1, KRT75, LSM3, AP2M1, PRPF31, FHOD1, ACTBL2, DIS3, FBXO22, PRKCSH, SREK1, SNW1, RARS1, BCAS2, EIF4G2, PABPC4, DYNC1LI1, SRPRA, KRT77, IGF2BP1, SS18L1, AGBL1,
GSN, SUMO4, NCAPG, CAMK2G, DNAJC10, YBEY, SYNE1, SSB, BMP2K, EXOC5, CPSF1, LYZ, HNRNPC, RBBP7, PHB1, ALYREF, RBM5, EXOSC3, ORC3, NCK2, SMARCA2, LRRC47, KHSRP, SNRPD3, JUP,
PSMC6, CAVIN1, CHTF18, HSD17B4, DDX42, KRT24, IQGAP1, RPS17, KRT71, AUH, FUS, DAZAP1, EXOSC1, ATM, KIF2C, HSPH1, RPS29, DHX9, PUF60, TANK, TIMM13, RPL23A, CHMP2A, PLRG1, EEF1G,
LYAR, SACK1H, TMED9, BCAP31, SMC4, NR2F2, THOC6, TMEM109, SKIC8, GNA14, NAP1L4, CPT1A, RPS26, ACTR1A, IK, EIF2S3, NCAPD2, DDX47, DRG1, RPS21, RPS13, HDLBP, HSPA4, MCM5, STRBP,
SEC31B, KTI12, AZI2, RPL10A, CDC27, BUB3, PRP4K, POLR3C, CSTF2, BUB1, SNRNP200, YAE1, TOP1, PIGK, MRPS35, MTPN, YBX1, AP2A1, MLEC, LSM6, TDRD5, MRPL48

Link: http://www.ncbi.nlm.nih.gov/gene/10262
